RNA destabilization
Rattus norvegicus, Gene Ontology annotations

Any process that decreases the stability of an RNA molecule, making it more vulnerable to degradative processes.

Identifier: GO:0050779
Parent terms: is a positive regulation of catabolic process; is a regulation of RNA stability; is a positive regulation of RNA metabolic process
Regulates: positively regulates RNA catabolic process
Child terms with annotated genes: tRNA destabilization (1); mRNA destabilization (171)
Aspect: biological process
Evidence codes: ISO sequence orthology; ISS sequence or structural similarity

Genes annotated directly (5):
- Dxo (decapping exoribonuclease): involved in, ISS; ISO
- Lin28b (lin-28 RNA binding posttranscriptional regulator B): involved in, ISO
- Tnfrsf1b (TNF receptor superfamily member 1B): acts upstream of or within, ISO
- Zc3h18 (zinc finger CCCH-type containing 18): involved in, ISO
- Zfp36 (zinc finger protein 36): acts upstream of or within, ISO

Further genes annotated to more specific terms (171):
Mir190b, Mir93, Parn, Plekhn1, Mir151, Hnrnpd, Khsrp, Mir130b, Mir192, Mir125b1, Mir34b, Mir350-2, Mir200b, Cnot7, Patl1, Mir24-1, Mir29b2, Mir451a, Mirlet7a-2, Mir206, Zc3h12b, Dnd1, Ago2, Mir350, Mir142,
Mir27b, Rock1, Mir9-2, Gtsf1, Mir20a, Zfp36l3, Nynrin, Alkbh5, Pan2, Mir191, Mir29b-3, Mir128-1, Mir181b2, Mir9-3, Mir497, Ythdf2, Tardbp, Mir195, Zfp36l1, Cnot6l, Fxr1, Celf1, Dcp1b, Mir1a-1, Mir128-2,
Mir326, Zc3h12d, Pabpn1l, Pde12, Noct, Patl2, Mir181a2, Mir130a, Mir19b1, Mir96, Dis3l2, Rock2, Rida, Trim71, Ythdf1, Pnldc1, Mir106b, Fto, Piwil4, Mir1, Dcps, Cpeb3, Piwil1, Cnot6, Mir196b,
Nanos2, Mettl3, Mir140, Mov10, Mir135b, Ago3, Tut1, Dcp1a, Mir29b1, Zc3h12a, Mir181c, Mir181b1, Piwil2, Cnot3, Mettl14, Mirlet7b, Mir544, Samd4a, Nanos3, Tut7, Mir30b, Mir145, Mir23a, Mir106a, Mir133a1,
Elavl1, Mir223, Mir193a, Mir322-2, Mir98, Rc3h2, Mir181d, Mettl16, Gigyf2, Mir337, Mir3582, Mir204, Mir144, Mir210, Mir211, Mir20b, Mlh1, Cnot1, Mir708, Mir181a-1, Zfp36l2, Mir18a, Mirlet7c-1, Hnrnpr, Mir340,
Mir322, Mir196a2, Mir665, Mir100, Mir340-2, Cnot8, Mir423, Mir196a1, Mir19b2, Mir26b, Cnot9, Mir17, Cnot2, Ang, Mir125a, Mirlet7c-2, Mir24-2, Mir320a, C5h1orf94, Mir196b-2, Mir214, Pum1, Pan3, Ythdf3, Qki,
Mir137, Mir9-1, Mir342, Fxr2, Pnpt1, Mir146a, Rc3h1, Mir125b2, Nanos1, Dhx36, Mir19a, Mirlet7a1, Mir365b, Mir200c, Mir27a, Rbm24, Mir185, Upf1, Dcp2, Tut4, Mir212
